Organism: Rattus norvegicus
Source: miEAA, GO Annotations indirect mature

microRNAs (1):
rno-miR-18a-5p

microRNA set: histone arginine N-methyltransferase activity (GO:0008469)
